# LINC02488

Organism: Homo sapiens
Source: Enrichr library lncHUB lncRNA Co-Expression
Set type: genes whose expression correlates most with the named gene across public RNA-seq samples
Resource: https://amp.pharm.mssm.edu/lnchub/

Genes (100):
DPYSL5, SCRG1, PCDHGA1, RAP2A, DNAJC18, ARHGAP33, NOVA1, EPHB1, GRIK3, GRID2, CACNG7, KIF1B, FAM131B, SCHIP1, PCDHGA3, NKAIN4, PCDHGB1, PIANP, OLIG2, CLIP2, TRIM9, ZEB1, CASTOR3P, PURG, KLRC2,
SNTG1, BCAN, GPM6B, CLASP2, GRIA3, MAP2, SLITRK2, ATAT1, SYT11, MARCKS, CLIP3, NCAM1, WSCD1, C2orf80, PCDHGA5, INKA2, NLGN2, CRMP1, QKI, ADGRL3, PLPPR1, PCDH15, PCDHGB3, PCDHGA7, FXYD6,
GPM6A, ELAVL3, SALL3, MIR9-1HG, FSD1, KCND2, PCDHGA2, GPC2, PCDHGA4, DCLK2, PCDHGB4, PCDHGC4, SOX2, RFTN2, LHFPL3, APBA2, MKRN3, DPYSL4, FAM181B, KLRC4, GFAP, KLRC3, SHISA7, PCDHGC5, CSMD2,
OLIG1, TCF12, PCDHGA8, CRB1, PEA15, DSCAM, PCDHGB2, SOX11, POU3F2, PCDHGB5, DPF1, PCDHGA6, TUBA1A, CDH10, IQCJ-SCHIP1, ETV1, CRYGA, CADM4, FYN, SOX8, CTNND2, SCN1A, PTPRZ1, TUBB2B, NOVA2
